Thinning of Descemet membrane
Homo sapiens, Human Phenotype Ontology gene annotations

A reduction in the thickness of Descemet's membrane.

Identifier: HP:0031159
Parent terms: is a Abnormal Descemet membrane morphology

Genes with this phenotype in their diseases (6):
- CYP1B1 (cytochrome P450 family 1 subfamily B member 1): Peters anomaly (ORPHA:708, very frequent)
- FOXC1 (forkhead box C1): Peters anomaly (ORPHA:708, very frequent)
- FOXE3 (forkhead box E3): Peters anomaly (ORPHA:708, very frequent)
- OVOL2 (ovo like zinc finger 2): posterior polymorphous corneal dystrophy 1 (OMIM:122000, occasional)
- PAX6 (paired box 6): Peters anomaly (ORPHA:708, very frequent)
- PITX2 (paired like homeodomain 2): Peters anomaly (ORPHA:708, very frequent)
